Organism: Homo sapiens
Source: Harmonizome dataset CTD Gene-Disease Associations
Set type: disease
Association: gene-disease associations by manual literature curation
Measurement: association by literature curation

Genes (539):
CTSB, TRAF2, SYP, GAL, MAP2, NTS, BNIP3L, TNFRSF18, EEF1A1, UCHL1, GNB4, NRP1, PREPL, MBP, TK1, SLC25A23, BST1, BNIP3, YBX1, DNPH1, DDIT3, ENAH, RTKN, COL3A1, NUCKS1,
KCNJ6, GNB2, CPD, COX6A1, PRKCI, IGF1R, GRINA, SET, SERTAD1, NME4, ATP5PD, OLFM1, AIFM1, CLIC1, AK3, PPP2CB, SYNE1, NR4A1, HSD17B6, EMC1, ATP1B3, SRC, CCT2, PRKACA, CCN2,
IER5, USH2A, CASP8, TCF19, IDH3A, MAP1B, TFRC, ACTG2, PRIM1, SIKE1, EFNB2, GEM, SLC1A4, HNRNPA2B1, PLOD2, MCM10, ABAT, MAT2A, MDH1, STK32A, BLVRB, VCL, MCM7, NES, CIAO1,
PPP3CA, RPSA, FOLR1, PER1, ATP5F1A, SLC29A1, HNRNPL, COPS6, TKT, EEF1AKMT2, PDIA4, PRKCZ, CASP9, ASS1, NME1, ARC, TMEM74, NACC1, FYN, KLF5, UGDH, FOS, PLCG1, ABCC5, DNMT3B,
CBS, CDC25A, PPP1R1B, DIPK1B, SH2B1, LDHB, PER2, MARCKS, NCF2, S100B, ANKRD13C-DT, GRIP1, RELL2, JAK1, CYP51A1, ATP5F1B, TMEM184B, MAML2, ANXA3, IGFBP2, NEFL, OPRK1, NKAIN1, CREM, SELENOP,
AP2S1, REG4, KATNB1, HSPA4, ITPR1, LSS, DHX30, HMGN5, EIF3E, ABHD15, GPX4, MAP1LC3B, CDKN1C, IDI1, HIF1A, PWP2, CTPS1, TMEM40, AFMID, DEAF1, KLHL9, EGR1, CASP4, FAS, PDIA3,
YIF1A, TXNRD3, LARP4B, CTRL, MATN3, PACSIN3, FDFT1, SQLE, EDN1, PRDX2, PRPF18, HPS1, PI4KB, GADD45G, FAM76B, SPARC, CREBBP, RND2, TAGLN3, LPAR6, DNMBP, TENM4, CALR, NDUFA10, RGS2,
LDHA, GRIN1, TNFRSF11B, SSR4, AMFR, WBP4, MTPN, ATP5PB, GPR88, CHDH, EGFR, GPX2, APAF1, PTK2, CUL4B, PBX3, CABYR, ERBIN, TMEM33, AIF1L, SART1, NDUFB4, DUSP6, CCNG1, BCL2L11,
KMT2E, MAP2K2, SDCCAG8, HSPB2, STX1B, GRIK3, PHKG2, CHN1, NAPA, POLR2F, EIF5B, MBD3, CFLAR, CCDC73, NETO2, EHF, DNER, HS6ST2, GRIK1, SPTBN2, CCND3, OAZ1, CDON, ANXA1, AFP,
DDX39B, SLC29A2, ARPP21, MTAP, METRN, C1QTNF4, UBR4, HNRNPC, RAB10, INSIG1, HSPA1B, OPRM1, BAK1, DRD1, MAOA, PRODH2, NFKB1, MPP7, RPS9, PCBP1, AGXT2, EHD2, NUPR1, SNCA, CRYAB,
TAOK3, EEIG1, SEMA4D, IKBKB, MMP13, F3, CCND2, XBP1, MANEA, HOMER2, ADCY2, NAA15, SEPTIN4, KHDRBS1, ABI1, BCL2L1, THOP1, CA4, ATOX1, SOD1, TRIB3, SP1, BTG2, SLC32A1, HMGCS1,
MR1, WDR4, GRIK5, MORF4L2, HNRNPF, GRIA4, RPL37, GSTP1, CPT1A, FAM20C, CIDEB, REV1, SCARB1, SATB1, SPRY1, TF, TENM3, GJC1, RBM5, CAPZB, OGFRL1, PRPS2, CD44, DDIT4, CTNND2,
ETF1, SEPHS1, PAIP1, STK38, UBTF, UQCRB, JDP2, GPM6B, RAB11A, DLG4, GRIK2, MMP3, ATP5F1C, CTSD, PPFIBP1, USP9X, KHK, ZMYND8, ADCY9, RBM12, DNM2, PIM3, CLDN11, HSP90AA1, COL1A2,
ALDH2, TUBA8, RBM14, BCKDHA, ARHGAP5, CHRNB1, GPI, PDE3B, GFAP, CD81, CDC45, EFHD2, LPXN, PLPP2, MCCC2, SYNGR1, GSTA4, CAP2, OSBPL1A, CPNE8, PCLAF, RIT1, RFC2, NRN1, ARL4C,
NCALD, PPP1R2, ENTPD1, GALK1, AADAC, MYO1E, SLC20A2, PXMP2, RAF1, TAX1BP3, RPL32, ABCA5, MLLT11, STXBP1, TSHZ1, PMVK, PRKCQ, COX7B, MBNL1, AACS, TARS1, MACF1, INA, ATP5MC3, F12,
YBX3, HIBADH, FNDC3B, HHIP, COX6C, CENPU, COCH, CSTF3, SHANK2, NEK6, RPL10A, PFN1, PRKCA, FKBP1B, GSTT1, NFKBIA, TANK, ITSN1, SLC26A4, MBD1, PTPN3, CALB2, GSPT1, AADAT, MAP2K1,
NGF, TFDP2, CYLD, SLC7A8, RASL11B, ACTR3, MKI67, SLC2A1, KDM3A, L1CAM, HSPA8, NFYB, CDK5R1, CSE1L, DTYMK, RECQL4, CLIP1, SMARCA2, KRT15, RIDA, DPYSL3, JUNB, CYC1, H2AX, EFHD1,
NOG, ACY1, GAPDH, LMO7, AZGP1, SRSF3, CDH17, APRT, ARRB1, PTEN, PLAT, BAD, VAT1, PPP1CA, ABCC3, IMPDH2, PFN2, AFF4, HPCAL1, PLPP1, NCAPD2, SULT1C2, GLRA1, HNRNPA1, RANBP1,
PLA2G6, FANCG, MYO5A, ATP5PO, NDUFV2, CARTPT, LRP8, HDAC4, CDC34, HDAC3, GART, NPPA, CLU, XDH, DICER1, EIF3A, HDAC5, LGALS8, POLA2, SEC61A1, TUBA1B, VEGFA, SDS, HNRNPDL, JUN,
SPRR1A, NASP, MDM4, CEBPB, DSP, DUSP8, PPIB, PRKCG, STEAP4, AGRN, H6PD, DSC2, HSPB6, HNRNPK, CCND1, XIAP, RPL23, TPP1, YWHAH, PRKAR2B, ALDH1A1, CDCA7, NEDD4, PBX1, ETFB,
QSOX1, PABPC1, ODC1, DUSP1, PARP1, MDM2, HIGD1A, OPTN, ATP5MC1, LIPA, CHRNA5, MRAS, PCDH7, RBPMS, TH, H19, GRB14, HSPA1A, TAC1, HSPB1, HNRNPH1, ILK, KPNB1, NME2, KYAT1,
ENDOG, WFDC2, GLA, BDH1, F8, LAMC1, ZBTB20, BLM, CEP55, COX5A, PFKL, LOXL1, PAK1, CNN3

Gene set: Vascular Malformations
Link: http://ctdbase.org/detail.go?type=disease&acc=MESH:D054079
